Organism: Homo sapiens
Source: Harmonizome dataset HMDB Metabolites of Enzymes
Set type: metabolite
Association: protein-metabolite associations by manual literature curation
Measurement: association by literature curation

Genes (34):
PNLIPRP2, LPL, MOGAT1, CEL, APOA5, CETP, LIPG, APOC3, CPT1B, PLB1, SLC27A1, LIPC, MGLL, P4HB, CPT2, LIPE, PNLIPRP1, CD36, CPT1A, DGAT1, APOA4, CES1, DGAT2, LIPA, APOE,
MOGAT2, PNLIP, MOGAT3, APOB, APOA1, PNPLA4, PNPLA3, LIPF, MTTP

Gene list: TG(20:0/24:1(15Z)/20:2n6)
Link: http://www.hmdb.ca/metabolites/HMDB45854
